Transcription factor: HOXA5 (homeobox A5)
Species: Homo sapiens
Database: ChEA3 tissue library, breast
Content: genes co-expressed with the factor in samples of this tissue

Co-expressed genes (300):
PSCA, LIPK, ITGB6, PTGES, TNS3, KRT15, HOXA4, ZMAT3, KLF5, OSBP2, ITGB8, HOXA1, KCTD4, IL20RB, IGFBP3, RPL35AP12, MET, PKD2, AVPI1, GSTP1, RIPK4, PRSS12, MAP3K5, C3, NETO2,
SNX18P13, GCNT4, SCPEP1, AC025263.3, IGKV1OR-3, RNF217, HOXA7, KANK1, CAGE1, PIK3C2G, PTPN13, C22orf23, ALS2CL, TRIM29, ITFG1, RNF145, CSNK1E, SLC16A1, GNAI1, SLC44A5, RP11-49I11.3, ID1, RARRES1, ROS1, EOGT,
HOXA10, TRNP1, ADGRA3, ALDH3B1, TES, DIS3, PERP, FGF18, C1orf116, HYCC1, DSG3, MAP3K4, DSG2, ZSCAN23, NCOA7, LIPI, PINK1, GAREM1, TUSC3, INPP1, HES2, CSGALNACT1, RIMBP3C, PON2, ACVR2A,
ARL14, CYCSP35, MARVELD1, DNAJB5P1, PPL, AK4P1, ANXA8, MYADML, RP11-125A15.3, FGF8, HOXA2, GPR87, HOXA9, ECHDC1, VPS4B, PNLIPRP3, ID3, NTF4, RP11-58H15.3, TTBK2, LY75-CD302, BAG1, PNRC2P1, MCF2, TMEM117,
DLX6, OR52I2, CPT2, MYO1E, SLC16A4, BNC1, ADGRL2, RP11-385M4.2, ENPP7P12, YAP1P1, MPZL2, COL4A6, SEC63P2, FXYD3, TNFRSF10D, PLD5, PYGB, MCC, SERPINB5, CES2, DSE, NAB1, NPM1P32, MICALL1, MMP28,
GJB5, PPP1R14C, SH3PXD2A, PLS3, FLRT3, STX19, IDH1, EPGN, SOX15, NDFIP2, CTD-2571L23.9, MSLN, HSPA4L, FAM110C, KRT7, DIPK1A, MOCOS, LY6K, EMP1, EFNB1, DMKN, STARD13, RP11-177C12.1, RPL12P36, IRX4,
KRT16P4, TKT, TLR3, NRP2, CLTCL1, KDSR, CNTN3, GHC-602D8.2, SRI, SCEL, DOK4, BICC1, MSRB1P1, RND3, TNFSF9, CHP1, TNFRSF10A, CHST3, RP11-404K5.3, FASTKD1, PRR25, PGAP4, CDH3, AHNAK2, ZSCAN12P1,
RP11-115N12.1, AJAP1, IRF6, PRMT8, RP11-206F17.2, RP11-814M22.2, KNOP1P3, SLC6A15, HPCA, SOCS6, ZNF503, SRGAP3, NPBWR1, SPATA4, CNGB1, CTD-2616J11.15, TLCD3A, SDCBP2, GLP2R, KCTD1, FBXL17, C1orf74, CRYGFP, CSTA, VN1R67P,
KRT5, SLC9B2, CD59, IL18, CTC-503J8.2, ABLIM1, LIMK2, PDZD8, BPGM, RP11-407A16.1, MTND5P28, TAAR3P, ENO1P1, RP11-564H18.1, RP11-255A11.4, AC087762.1, MTAPP2, TAS2R8, CDK14, AC068044.1, RP11-38O23.7, ARHGEF4, ZWILCH, PDPN, FADS3,
CD109, PTCHD4, ITGB1P1, PDLIM4, KRT81, RTL10, BMS1P10, TNFRSF10B, SPESP1, GAPDHS, RP11-215C7.3, OR4F28P, SIGLEC26P, RP11-10F11.4, HMGN1P14, MTND4P3, OVOL2, ETHE1, KRTAP9-9, RP4-666O22.3, URAD, RP1-192P9.1, RP1-232L24.5, RP11-552J9.1, TAS2R9,
IGKV2-38, BP-2168N6.1, BDH2P1, TGM1, IFNE, VN1R70P, THSD1, RP11-165D20.1, IGKV2-19, IGHV3-76, OR10R1P, RP1-20N18.4, PHLDA3, OR6C74, KRTAP9-4, IGKV3OR2-5, CTD-2028E8.1, COX6CP11, OR9I1, SLFNL1, SFTPA3P, AC068287.1, AF213884.1, KRTAP5-3, CLIP4,
P3H2, RP11-552J9.11, PIGQP1, COX6CP3, RP11-769N21.2, AC079112.1, IGLVIV-53, GS1-542M4.3, AC010975.2, TXNRD3, RP11-305E17.4, CTB-179I1.3, AC010287.1, KRTAP4-4, IGKV2D-38, GLB1L2, TIMM13, KRT87P, KRT8P50, SYT14, OR4L1, RP11-583F24.4, UQCRHP4, EFNB2, RP11-583F24.3
